peptidyl-lysine desuccinylation
Xenopus tropicalis, Gene Ontology annotations

The removal of a succinyl group (CO-CH2-CH2-CO) from a succinylated lysine residue in a peptide or protein.

Identifier: GO:0036049
Parent terms: is a peptidyl-lysine modification; is a protein desuccinylation
Aspect: biological process
Evidence codes: ISS sequence or structural similarity

Genes annotated directly (1):
- sirt5 (sirtuin 5): acts upstream of or within, ISS
